# developmental and epileptic encephalopathy 28

Organism: Rattus norvegicus
Source: Rat Genome Database disease ontology annotations
Evidence codes: ISO sequence orthology

A developmental and epileptic encephalopathy characterized by onset in the first months of life of refractory seizures, severe axial hypotonia, and profoundly impaired psychomotor development that has material basis in homozygous or compound heterozygous mutation in the WWOX gene on chromosome 16q23.

Genes annotated directly (1):
- Wwox (WW domain-containing oxidoreductase): ISO from OMIM; ISO from ClinVar PMID:11572989

Identifier: DOID:0080452
Synonyms: DEE28; early infantile epileptic encephalopathy 28; EIEE28
Parent terms: is a early infantile epileptic encephalopathy; is a autosomal recessive disease; is a developmental and epileptic encephalopathy
